Organism: Homo sapiens
Source: Gene Ontology annotations
Aspect: biological process
Evidence codes: IDA direct assay; IEA electronic annotation; IMP mutant phenotype; ISS sequence or structural similarity

Genes annotated directly (6):
- PPARA (peroxisome proliferator activated receptor alpha): acts upstream of, IMP (occurs in hepatocyte) PMID:31574452
- PRKAA2 (protein kinase AMP-activated catalytic subunit alpha 2): involved in, IDA PMID:32029622; IEA
- CFLAR (CASP8 and FADD like apoptosis regulator): involved in, IEA
- PRKAA1 (protein kinase AMP-activated catalytic subunit alpha 1): involved in, IDA PMID:32029622; IEA
- RB1 (RB transcriptional corepressor 1): involved in, IEA
- KRT8 (keratin 8): involved in, ISS; IEA

GO term: negative regulation of hepatocyte apoptotic process
Any process that stops, prevents or reduces the frequency, rate or extent of hepatocyte apoptotic process.
Identifier: GO:1903944
Synonyms: down regulation of hepatocyte apoptotic process; down-regulation of hepatocyte apoptotic process; downregulation of hepatocyte apoptotic process
Parent terms: is a regulation of hepatocyte apoptotic process; is a negative regulation of epithelial cell apoptotic process
Regulates: negatively regulates hepatocyte apoptotic process
